PMC8484276-42003 2021 2708 MOESM1 ESM.xlsx-Down-regulated Proteins-Name
Homo sapiens, Enrichr library Rummagene signatures

Study: PMC8484276
Set type: gene sets mined from supplementary tables of open-access papers
Resource: https://rummagene.com/

Labelled down (278):
ZNF280D MAN1A2 CALHM5 ABHD10 COQ5 ATP11A CDK5RAP3 CDCA8 OAT WFS1 TIMM8B SLC61A1 ETFB TMEM161A DSEL MRPL45 RBM19 SEMA4B ZHX1 CASP8AP2 SPRY4 PLGRKT GGH TXN2 CMC2
MRPL39 ZNF592 CENPE ATP6V0A4 TADA3 ZBTB20 FAS UBXN8 TFAM EXTL3 HHIP MTFMT OSGEPL1 UTP3 REEP5 ANKRD61 RBMX2 BOP1 ELL2 FAM20B MTREX CTSC APMAP TXNRD3 TMEM87A
SUV39H1 CEBPZOS PKMYT1 SHCBP1 MRM3 SLC26A2 ARSA SNRPE TCTN3 KRI1 TXNDC11 MYRF ECI2 ZBTB38 ERBB2 TMED9 MRPL28 KIF20A ZBTB45 ATP5F1EP2 VMA12 ALG8 PPRC1 PPT1 PDHA1
CBX2 CFAP161 SLC6A15 RBM12B WNT5B MCAM ASH1L WDR76 MIGA1 MTERF3 GLA SLC35B2 PHC1 TOMM40L YTHDC1 TMTC3 TRAM2 CDCA7L CDK5RAP1 SLC19A1 FASTKD2 SREBF2 PRP4K RREB1 UQCC1
ADPGK ATAD2 KHDRBS1 MICOS13 SMPDL3A SPOUT1 FASTKD1 NSUN4 CAV1 SORT1 ARHGAP23 BRIX1 DDX50 ALDH1B1 MAN2B1 TIMM23 HSDL1 MRPL4 KIF4B SATB2 RAB3B MIS18BP1 PRDX3 THBS1 RBM34
ADAM12 BIRC5 TOMM22 ZDHHC3 OPA1 EBP KIRREL3 SNRPB LPGAT1 STX1B NACC2 NDUFB8 MRPL12 AUP1 MEN1 RRP9 SNRPB2 ATAD3A MKI67 HTRA2 SAP18 VARS2 CHAF1A ALAS1 ZNF574
CEBPZ ATP5F1E HNRNPA3 PES1 ZBTB10 MRPL47 SLC25A5 SLC25A15 AFF1 AATF LCOR TMX4 FAM234A SLC39A10 DIPK1A RAB32 SNTB1 KIF18A ENDOG ZBTB1 CBX5 SLC25A30 MLF2 DAP3 TECR
CTR9 PATZ1 SCPEP1 MRPL10 TGFBI DDX21 MPHOSPH8 UBE2G2 TARS2 RAB2A PLBD2 NSA2 TIMM23B PINX1 SCAMP3 RACGAP1 LOXL1 UNG TRIM24 DPY19L4 HACD3 HEXA UHRF1 KNL1 JAM3
DAPK1 GRPEL2 UBAC2 FUNDC2 BCAT2 NIFK GPATCH4 SLC35A3 LMBR1L CENPT NDUFV1 RAB4A TPCN1 RB1 NUP50 BPNT2 GPAT4 TXNDC15 SUMF1 GTF2H3 KIF4A BOLA3 SYF2 MBD1 PRCP
POLR1B ARMCX2 JAGN1 MGST1 GRSF1 ABCB6 CTSB MRPL49 ATAD3B PEF1 TTF1 PTGFRN GOLM2 NCAPG2 PTCD1 BEND3 LLPH ARG2 SERPINC1 SHROOM3 SERINC3 UNC119 COL13A1 NOL7 MRPL2
CDCA5 SEC11C VMA21 NOM1 ENTPD4 FADS3 CDIPT HTRA1 PARP16 TOP2A ZMPSTE24 MT-ND5 TMEM147 TSPAN10 DAAM2 ATAD3C TEAD1 MRPL20 VTN ANTXR1 GRPEL1 PRELID1 TRHDE COXFA4 IDH3B
RNGTT CCDC86 PRR11
